malachite green
Homo sapiens, Harmonizome dataset CTD Gene-Chemical Interactions

Link: http://ctdbase.org/detail.go?type=chem&acc=C005095
Set type: chemical
Association: gene-chemical associations by manual literature curation
Measurement: association by literature curation

Genes (9):
CCNB1 CCND1 CDK4 KCNA3 KCNH2 CCNE1 CDK1 BCHE PCNA
